Organism: Bos taurus
Source: Gene Ontology annotations
Aspect: biological process
Evidence codes: IBA biological aspect of ancestor; IEA electronic annotation; ISS sequence or structural similarity

Genes annotated directly (3):
- MPC1 (mitochondrial pyruvate carrier 1): involved in, IEA; ISS; IBA
- MPC1L (mitochondrial pyruvate carrier 1 like): involved in, IEA; IBA
- MPC2 (mitochondrial pyruvate carrier 2): involved in, IEA; IBA

GO term: pyruvate import into mitochondria
The process in which pyruvate is transported from the cytosol into the mitochondrial matrix.
Identifier: GO:0006850
Parent terms: is a import into the mitochondrion; is a pyruvate transmembrane transport
